GO term: negative regulation of leukocyte apoptotic process
Species: Canis lupus familiaris
Database: Gene Ontology annotations
Description: Any process that stops, prevents, or reduces the frequency, rate or extent of leukocyte apoptotic process.
Identifier: GO:2000107
Parent terms: is a negative regulation of apoptotic process; is a regulation of leukocyte apoptotic process
Regulates: negatively regulates leukocyte apoptotic process
Child terms with annotated genes: negative regulation of lymphocyte apoptotic process (9); negative regulation of macrophage apoptotic process (1); negative regulation of dendritic cell apoptotic process (4)
Aspect: biological process
Evidence codes: IEA electronic annotation

Genes annotated directly (2):
- HCLS1 (hematopoietic cell-specific Lyn substrate 1): involved in, IEA
- MERTK (MER proto-oncogene, tyrosine kinase): involved in, IEA

Further genes annotated to more specific terms (14):
A0A8I3MYY9, BCL10, BMP4, CCL19, CCL21, CXCL12, FADD, GAS6, IRS2, LOC119874625, MIF, SELENOS, ST3GAL1, TSC22D3
